Set: U251
Species: Homo sapiens
Database: Harmonizome dataset COSMIC Cell Line Gene Mutation Profiles
Description: Human glioma cell line. Morphology: glial; Species: human; Tumor: glioma. (BRENDA Tissue and Enzyme Source Ontology, BTO_0002035)
Set type: cell line
Association: gene-cell line associations by mutation of gene in cell line
Measurement: gene mutation by data aggregation

Genes (289):
SLC17A9 MUC12 FREM3 TM7SF2 SCN5A PASK RBL1 GHRHR ACACA SEPTIN2 ABHD1 HYDIN SLCO5A1 FAM47B PDPR SACM1L PTEN PRSS57 SYNE1 NDST2 UBASH3B HYKK UBR4 COG7 COX5A
CSMD1 BCO2 INPPL1 DRC1 MYO3A MOCOS LRP8 UNC80 GPR63 PCDHA5 CCDC88B SPMAP2 GBX2 RELN SPON1 PRKD3 PLA2G4A MAB21L3 APOBEC3A HSPA1L ZDHHC11 EPPK1 CTDP1 ARHGEF26 GANC
GAN TSPYL6 SBF1 PKHD1L1 MYH14 MDC1 ACSS1 RPS3A TRANK1 SLC67A1 MYH3 SPPL2A SOS2 PLEKHG6 TRIM6 GLB1 ZNF207 ADRA2C DOCK2 MMP9 ZP1 OR5M8 ABCA13 ZNF568 NAB1
XXYLT1 M6PR HLA-B DAB2 TRAK1 ESPL1 WWP1 NF1 IL4I1 SHARPIN CRHR2 NPHS1 CYP4X1 SLF2 NUP214 GCNT2 PLG HIPK4 MNS1 SMARCA2 SLC9A3 MUC2 VEPH1 TBXA2R OR5H2
SYNGAP1 CLIP2 MUC4 ATP8A2 MUC21 RASA1 ESRP2 EML5 PLXNA2 DOCK4 KCNQ2 TBC1D2 ZNF285 HOOK1 PHF1 SLC24A3 GRINA RAD50 ITGA4 FAM219B RHOXF2 SLC44A5 AAAS SIPA1L3 GAS7
MMS22L PLCB1 TLR2 FAM184B ABCA12 PMPCB METTL13 KCND2 ANXA3 FBXO46 NDST3 LRRC17 UBXN11 PAX7 VCF2 ACBD3 ETV3 LYST OBSCN SECISBP2 RHPN2 ZNF716 ERBB4 NAT10 KMT2C
AFAP1 SORBS2 SHANK2 N4BP2L2 RLIM PDE6C MPPED2 FNIP2 GUCY2C CHIA LRIG1 MYO9B DDX51 MAN2A1 SPAST ARFGAP3 CRYBA2 TTC8 FMNL2 VPS13B MAP1A BEAN1 CDK13 RYR1 GABRR1
DCBLD1 CDC27 MACF1 NMT1 UGT3A2 FANCD2 LAMA1 KLKB1 AKNAD1 SATL1 SLC34A3 LAMC1 ZNF836 SLC2A3 CACNA1B ATF6B GADL1 CFAP74 FAM180B MYO10 ZNF837 RTP1 EPHB2 MAP3K4 SETD1A
CRMA PEBP4 UNC79 COL4A4 XRCC5 SPATA2 FRG2 MCM3 PCDH9 CD19 WSCD2 OR6A2 RBBP8 FGD5 SART3 ZNF281 SLC10A7 CNN2 TSPAN31 LILRB1 PTPRT TOX2 FBXW10B FFAR4 PDE4DIP
IL7R TRAPPC10 COL28A1 DNMT3B HMGCS2 MINDY2 FAM151B MYH15 CALY CDH5 METTL3 CEMIP CFAP52 GTF2I KAZN AMIGO2 COG8 NEUROD4 PTMA DENND6A GNB2 INTS1 MNX1 FANCI SOAT2
SLC29A4 CSDE1 SH3RF2 GDAP2 PTPN13 AOC3 PDZRN3 IGSF21 KRTAP5-8 COLEC12 MSH2 SCN2B PNLDC1 PHF2 PHLDB2 NDNF SPEF2 CBX6 ELF5 FBXO30 ASIC4 FAM86B2 PLK3 STEAP3 COL22A1
ZDHHC15 FAM157A TG TP53 EIF3A PCDHGA3 CDC20 OR2T33 ZNF318 ZNF699 AGER CCR5 CNGB3 TMEM237
